Organism: Homo sapiens
Source: miEAA, NPInter mature

microRNAs (22):
hsa-miR-130b-3p, hsa-miR-96-3p, hsa-miR-744-3p, hsa-miR-22-3p, hsa-miR-548k, hsa-miR-124-3p, hsa-miR-576-3p, hsa-miR-509-3-5p, hsa-miR-936, hsa-miR-1264, hsa-miR-376b-3p, hsa-miR-641, hsa-miR-3117-3p, hsa-miR-509-3p, hsa-miR-1303, hsa-miR-186-3p, hsa-miR-647, hsa-miR-580-3p, hsa-miR-148a-3p, hsa-miR-3163, hsa-miR-627-5p, hsa-miR-466

microRNA set: ATP9A
